PMC3773516 F6
Homo sapiens, Enrichr library PFOCR Pathways 2023

Study: PMC3773516
Set type: genes read from a pathway figure of a published paper
Resource: https://pfocr.wikipathways.org/

Genes (10):
CREB1, ARX, MECP2, DLX2, FMR1, MEF2C, SOX5, ZEB2, TBR1, DLX1
